# inorganic anion import across plasma membrane (GO:0098658)

Organism: Homo sapiens
Source: miEAA, GO Annotations indirect mature

microRNAs (25):
- hsa-let-7c-5p
- hsa-miR-151a-5p
- hsa-miR-151b
- hsa-miR-1538
- hsa-miR-16-5p
- hsa-miR-190a-3p
- hsa-miR-211-3p
- hsa-miR-30a-5p
- hsa-miR-329-3p
- hsa-miR-362-3p
- hsa-miR-3941
- hsa-miR-4285
- hsa-miR-4719
- hsa-miR-4745-3p
- hsa-miR-4779
- hsa-miR-4789-5p
- hsa-miR-5011-5p
- hsa-miR-548e-5p
- hsa-miR-5580-3p
- hsa-miR-603
- hsa-miR-6504-3p
- hsa-miR-665
- hsa-miR-7845-5p
- hsa-miR-8485
- hsa-miR-935
